Organism: Homo sapiens
Source: Enrichr library Orphanet Augmented 2021
Set type: genes associated with a disease
Resource: http://www.orphadata.org/

Genes (107):
AADAT, ADAMTS19, ADCY1, ADCY6, ADGRA3, ADGRL2, AGAP1, AIF1L, ALDH7A1, AMOTL2, APBB2, ARFGEF3, ATP9A, BMP4, CADPS2, CAP2, CDON, CGNL1, COL4A5, CPE, DAB2IP, DCLK1, DDAH1, DLG5, DOCK1,
DSTYK, DTNA, EFNB3, EML1, ENAH, ENTREP1, EPB41L1, EPHA7, ERBB4, FARP1, FAT1, FIGN, FLRT3, FNBP1L, FRAS1, FREM1, FREM2, GAREM1, GPRC5B, GREB1L, HMGCLL1, HS6ST2, HSPA12A, ID4, IGFBP5,
IL17RD, ITSN1, LIFR, LIMCH1, LRP4, LYPD6, MAGI1, MAP1B, MAPK4, MARK1, MPDZ, NCKAP1, NEO1, NKAIN1, NUAK1, OBSL1, PARD3B, PBX1, PCDH19, PCDHA11, PCDHAC2, PCDHB15, PCDHB3, PCLO, PDZRN3,
PFN2, PPP1R9A, PRICKLE2, PRKAA2, PRTG, PTPN21, PTPRF, PTPRG, PTPRU, PWWP3B, RBFOX2, RET, RIMS4, SH3D19, SHROOM2, SLC7A2, SLIT2, STOX2, SYT7, TACC2, TEAD1, TENM3, TJP1, TLN2, TRIL,
UNC13B, UPK3A, WASF3, YAP1, ZNF423, ZNF462, ZNF704

Gene set: Renal agenesis, unilateral ORPHA:93100
